# ZNF280C (zinc finger protein 280C)

Organism: Homo sapiens
Source: ChEA3 tissue library, ovary
Content: genes co-expressed with the factor in samples of this tissue

Co-expressed genes (300):
CKAP2, CEP170, CENPE, KIF20B, RANBP2, CENPF, BMS1P12, RB1, RP11-15J10.1, BRCA2, MND1, TPR, KIF2A, TRAJ22, RP11-578C11.2, SMC3, HSPH1, TRBV25OR9-2, KIF18A, SMC4, CPAP, OR7A10, CCDC18, PLCB4, F8A1,
KNL1, RP11-564D11.3, MIS18BP1, RP13-228J13.5, ASPM, BORA, DEFT1P, KRTAP15-1, SKA3, COPB1, ATRX, TOP2B, OR4P1P, WDHD1, GOLGA4, LRRCC1, CLSPN, LEO1, FBXO5, MAP7D3, CSE1L, ANLN, LIM2, TOP2A, SMC2,
RAD50, RP11-241F15.1, IL1RAPL1, NUP58, RP11-955H22.2, RP4-576H24.2, RESP18, CHD1, ATG3, TERF1, RAP1A, TRDJ2, QSER1, ZFC3H1, UACA, OBI1, BSPH1, TRAJ20, CEP152, OR4C48P, TRAJ56, AHCTF1, RP11-170L3.6, CTD-2021K4.1, PRRC2C,
CYP2A13, RP11-454P7.1, ZNF804A, OR8G2P, NUF2, TRAV7, MTBP, NIN, VAMP7, ROCK1, PBX3, SACS, GU182355.5, KIF14, FBXO30, RP4-613B23.5, DIS3, RP11-107C16.2, TRAJ59, MTDH, PPID, IFNA17, AC244489.1, TRAV12-1, PROSER1,
TRAJ12, GTF2H2C_2, C1QL3, EIF5A2, PHF6, RP11-812E19.5, PANX3, JMJD1C, RP4-777O23.3, RP11-452N17.1, HMMR, THOC2, NUP107, BOD1L1, TPP2, OR4A13P, TRDJ3, GK2, TRBV21OR9-2, RP11-467L19.6, HTATSF1, AC005488.11, U2SURP, ERBIN, OR4K14,
OR4C45, THOC1, SCLT1, KTN1, PDE6H, LIN9, CEBPZ, OR10G9, FNDC8, SGO1, ASCC3, ZNF859P, CCDC88A, OR8K5, LSM12P1, OR8H2, ZNF92, RP11-483E23.9, ESCO2, NOL8, CELA1, C8orf88, GS1-388B5.3, CEP295, CHEK2P4,
KRTAP29-1, TOPBP1, PTPN12, HMGN5, CFTRP1, ITGB1P1, OR6C65, OR8G3, TRAV11, ZNF519P3, ANKRD26, TRPC6P1, TRAJ26, TOM1L1, DEFB122, IGKV1OR-2, RBM26, STIL, OR7E1P, HNRNPA3P14, DRD3, RP1-152L7.9, DEFB117, CEP55, CEP290,
NANOGP8, B4GALT6, NCAPG, MTCYBP3, FKBP6, PDS5B, KIR2DL3, EIF3A, IFNA21, SLMAP, WBP4, OR7E160P, NUTM2HP, OR6X1, IGHV3-36, RP11-252P18.1, RIOX2, POM121L2, RP11-756A22.7, CT476828.11, CT476828.22, PSIP1, USPL1, AC092651.1, ZEB1,
AC018892.8, ANAPC1, RP11-432M8.1, KIF15, SIGLEC28P, DEFB127, OR10G2, TRAV41, HAT1, CNTD1, ROCK2, XPA, RP11-293F5.8, CA5AP1, ATAD2, DST, CFTRP2, VWA8P1, GGH, ARHGAP11A, DZIP3, OR7E37P, FANCM, WASHC2A, C5orf47,
OR1F2P, TRAJ6, DDI2, NPIPA3, IGHV1OR16-3, RP11-56P9.4, PAPOLA, ARL13B, OR8K3, LINC00328-2P, RP11-77K12.1, GPR33, RUMY4, OR4C4P, SRFBP1, SMARCAD1, SASS6, TRAJ45, OR6M2P, OR7E129P, KIF11, TLE4, RNF17, IGHV3OR16-11, OR5H6,
TRAV8-7, RP11-585F1.6, TRGJP1, KIR2DL5B, PARPBP, OR4F6, CFTRP3, RBL1, MAP1B, OR8U3, SUPT20H, CDX4, TGS1, INTS4P1, OTUD4, OR10D4P, CEP57L1P1, MYBL1, OR5M10, AC008834.2, DIAPH3, DNAJC2, KRTAP19-4, CEP83, OR1F1,
OR2AJ1, NUP153, TMEM202, CCDC82, NKRF, SPATA19, AC009237.10, ANKRD36BP1, RP11-432B6.3, VN1R6P, OR51J1, RP11-508N22.11, TAS1R2, EIF5B, XRCC4, WASF4P, KRT35, KRTAP9-7, CH17-132F21.4, TTK, OCLM, GLYATL1P4, MAPK6P3, SBNO1, CEP135
